Organism: Macaca mulatta
Source: Gene Ontology annotations
Aspect: cellular component
Evidence codes: IBA biological aspect of ancestor; IEA electronic annotation; ISS sequence or structural similarity

Genes annotated directly (6):
- CHRNA1 (cholinergic receptor nicotinic alpha 1 subunit): part of, IEA; IBA
- CHRNA10 (cholinergic receptor nicotinic alpha 10 subunit): part of, IEA
- CHRNA7 (cholinergic receptor nicotinic alpha 7 subunit): part of, IBA; IEA; ISS
- CHRNA9 (cholinergic receptor nicotinic alpha 9 subunit): part of, IEA
- CHRNB2 (cholinergic receptor nicotinic beta 2 subunit): part of, IEA; IBA
- CHRNG (cholinergic receptor nicotinic gamma subunit): part of, IBA

Genes annotated directly: part of, IBA; IEA (11):
CHRNA2 CHRNA3 CHRNA4 CHRNA5 CHRNA6 CHRNB1 CHRNB3 CHRNB4 CHRND CHRNE LOC719678

GO term: acetylcholine-gated channel complex
A homo- or hetero-pentameric protein complex that forms a transmembrane channel through which ions may pass in response to acetylcholine binding.
Identifier: GO:0005892
Synonyms: nicotinic acetylcholine-gated receptor-channel complex
Parent terms: is a monoatomic ion channel complex; is a plasma membrane signaling receptor complex
